# cystic echinococcosis

Organism: Rattus norvegicus
Source: Rat Genome Database disease ontology annotations
Evidence codes: ISO sequence orthology

An echinococcosis that is caused by the larvae of Echinococcus granulosus. Hepatic involvement can result in abdominal pain, a mass in the hepatic area, and biliary duct obstruction. Pulmonary involvement can produce chest pain, cough, and hemoptysis. Rupture of the cysts produce fever, urticaria, eosinophilia, and anaphylactic shock, as well as cyst dissemination. Brain, bone, heart can also be infected.

Genes annotated directly (6):
- Hba-a2 (hemoglobin alpha, adult chain 2): treatment, ISO PMID:33786043
- Il4 (interleukin 4): treatment, ISO PMID:25726962
- RT1-Bb (RT1 class II, locus Bb): ISO PMID:22308705
- RT1-Db1 (RT1 class II, locus Db1): ISO PMID:22308705
- Tlr2 (toll-like receptor 2): ISO PMID:21923667 | disease progression, ISO PMID:31437685
- Tlr4 (toll-like receptor 4): ISO PMID:21923667

Identifier: DOID:1495
Synonyms: echinococcus granulosus; echinococcus granulosus infection; echinococcus granulosus infection of lung; echinococcus granulosus infection of thyroid; echinococcus granulosus infectious disease; echinococcus granulosus infectious disease of liver
Parent terms: is a bone disease; is a heart disease; is a echinococcosis; is a liver disease; is a lung disease; is a brain disease
